Disease: EEC syndrome
Species: Rattus norvegicus
Database: Rat Genome Database disease ontology annotations
Description: A syndrome characterized by ectrodactyly, ectodermal dysplasia, and orofacial clefts (cleft lip-palate).
Identifier: DOID:0060782
Synonyms: cleft lip-cleft palate-lobster claw deformity syndrome; ectrodactyly-cleft lip/palate syndrome; ectrodactyly, ectodermal dysplasia, and cleft lip-palate syndrome; ectrodactyly-ectodermal dysplasia-clefting (EEC) syndrome; ectrodactyly-ectodermal dysplasia-clefting syndrome; Rudiger syndrome 1
Parent terms: is a autosomal dominant disease; is a ectodermal dysplasia; is a syndrome; is a cleft palate; is a cleft lip
Child terms with annotated genes: ectrodactyly, ectodermal dysplasia, and cleft lip-palate syndrome 3 (1)
Evidence codes: ISO sequence orthology; ISS sequence or structural similarity

Genes annotated directly (2):
- Arhgap29 (Rho GTPase activating protein 29): ISS from MouseDO
- Tp63 (tumor protein p63): ISO from ClinVar PMID:10535733; ISO from CTD PMID:11462173; ISO PMID:11462173; 4 more
